MP_INCREASED_SUSCEPTIBILITY_TO_EXPERIMENTAL_AUTOIMMUNE_ENCEPHALOMYELITIS
Mus musculus, MSigDB 2026.2.Mm, Mammalian Phenotype Ontology

greater likelihood that an organism will develop disease symptoms similar to human multiple sclerosis upon induction with antigens to Myelin Basic Protein (MBP), Proteolipid Protein (PLP), and/or Myelin Oligodendrocyte glycoprotein (MOG)

Exact source: MP:0004799

Members (64):
Ackr4, Avil, Btla, Btn2a2, C1qtnf6, Cblb, Cd19, Cd200, Cd247, Cd274, Cd276, Cd300lf, Cd59a, Cd74, Cntf, Cx3cr1, Cxcl10, Dusp14, Dusp22, Entpd7, Gadd45b, H2-T23, Hcst, Hrh3, Icos,
Ifnb1, Ifng, Ifngr1, Ikzf4, Il21, Il21r, Il25, Il27, Il9r, Lgals1, Lrch1, Map4k1, Mapk3, Mbp, Mir125a, Mmp2, Mog, Mpo, Mr1, Nfil3, Ngfr, Nos2, Nr3c1, Nrros, Pdcd1,
Pgap3, Ptprz1, Rnf128, Sit1, Thop1, Tigit, Tnfrsf1a, Tnfrsf1b, Tnfsf10, Usp25, Vsig4, Vtcn1, Vwf, Zc3h12d
